Organism: Drosophila melanogaster
Source: Gene Ontology annotations
Aspect: biological process
Evidence codes: IMP mutant phenotype

Genes annotated directly (1):
- Pgm1 (Phosphoglucose mutase 1): involved in, IMP PMID:17159148

GO term: glycolytic process through glucose-1-phosphate
The chemical reactions and pathways through a glucose-1-phosphate intermediate that result in the catabolism of a carbohydrate into pyruvate, with the concomitant production of a small amount of ATP.
Identifier: GO:0061622
Parent terms: is a glycolytic process through glucose-6-phosphate
